Organism: Mus musculus
Source: Enrichr library SILAC Phosphoproteomics
Set type: proteins whose phosphorylation changes after a perturbation
Resource: http://amp.pharm.mssm.edu/lib/keacommandline.jsp

Genes (75):
- Pdgfrb (platelet derived growth factor receptor, beta polypeptide)
- Tgfb1i1 (transforming growth factor beta 1 induced transcript 1)
- Cdk2 (cyclin dependent kinase 2)
- Garem1 (GRB2 associated regulator of MAPK1 subtype 1)
- Itsn2 (intersectin 2)
- Ptk2 (PTK2 protein tyrosine kinase 2)
- RAB1
- Arhgap12 (Rho GTPase activating protein 12)
- Megf10 (multiple EGF-like-domains 10)
- Mapk1 (mitogen-activated protein kinase 1)
- Ddr2 (discoidin domain receptor family, member 2)
- Pik3r3 (phosphoinositide-3-kinase regulatory subunit 3)
- Epha4 (Eph receptor A4)
- Sh3pxd2a (SH3 and PX domains 2A)
- Erbb2 (erb-b2 receptor tyrosine kinase 2)
- Fyn (Fyn proto-oncogene, Src family tyrosine kinase)
- Pik3ca (phosphatidylinositol-4,5-bisphosphate 3-kinase catalytic subunit alpha)
- Tns1 (tensin 1)
- Tnk2 (tyrosine kinase, non-receptor, 2)
- Dok1 (docking protein 1)
- Pik3r1 (phosphoinositide-3-kinase regulatory subunit 1)
- Shank2 (SH3 and multiple ankyrin repeat domains 2)
- Tns3 (tensin 3)
- Spry1 (sprouty RTK signaling antagonist 1)
- Zdhhc8 (zinc finger, DHHC domain containing 8)
- Pxn (paxillin)
- Epn2 (epsin 2)
- Gja1 (gap junction protein, alpha 1)
- Slc12a4 (solute carrier family 12, member 4)
- Gab2 (growth factor receptor bound protein 2-associated protein 2)
- Git1 (GIT ArfGAP 1)
- Tns2 (tensin 2)
- Lpp (LIM domain containing preferred translocation partner in lipoma)
- Slc38a2 (solute carrier family 38, member 2)
- Grb2 (growth factor receptor bound protein 2)
- Peak1 (pseudopodium-enriched atypical kinase 1)
- Ifitm3 (interferon induced transmembrane protein 3)
- Axl (AXL receptor tyrosine kinase)
- Bcar1 (breast cancer anti-estrogen resistance 1)
- Git2 (GIT ArfGAP 2)
- Anks1 (ankyrin repeat and SAM domain containing 1)
- Epha2 (Eph receptor A2)
- Fer (FER tyrosine kinase)
- Plcg1 (phospholipase C, gamma 1)
- Ephb4 (Eph receptor B4)
- Ptpn11 (protein tyrosine phosphatase, non-receptor type 11)
- Pard3 (par-3 family cell polarity regulator)
- Rin1 (Ras and Rab interactor 1)
- Tom1 (target of myb1 trafficking protein)
- Tjp1 (tight junction protein 1)
- Gab1 (growth factor receptor bound protein 2-associated protein 1)
- Shc1 (src homology 2 domain-containing transforming protein C1)
- Adgrl2 (adhesion G protein-coupled receptor L2)
- Mapk7 (mitogen-activated protein kinase 7)
- Rasa1 (RAS p21 protein activator 1)
- Mapk14 (mitogen-activated protein kinase 14)
- Ankrd13a (ankyrin repeat domain 13a)
- Kirrel1 (kirre like nephrin family adhesion molecule 1)
- Ephb2 (Eph receptor B2)
- Hgs (HGF-regulated tyrosine kinase substrate)
- Dab2 (disabled 2, mitogen-responsive phosphoprotein)
- Ephb3 (Eph receptor B3)
- Nedd9 (neural precursor cell expressed, developmentally down-regulated gene 9)
- Vav3 (vav guanine nucleotide exchange factor 3)
- Pdgfa (platelet derived growth factor, alpha)
- Shb (src homology 2 domain-containing transforming protein B)
- Cttn (cortactin)
- Inppl1 (inositol polyphosphate phosphatase-like 1)
- Mapk3 (mitogen-activated protein kinase 3)
- Egfr (epidermal growth factor receptor)
- Ctnnd1 (catenin delta 1)
- Spred2 (sprouty-related EVH1 domain containing 2)
- Dennd2b (DENN domain containing 2B)
- Pik3r2 (phosphoinositide-3-kinase regulatory subunit 2)
- Cbl (Cbl proto-oncogene)

Gene set: up PTP1B KO PDGF vs basal MEF (Mouse) [18515860]
Study: PMID:18515860
